protein transport: abnormal
Saccharomyces cerevisiae S288C, Saccharomyces Genome Database phenotype annotations

Delivery of proteins to specific locations.

Genes whose perturbation gives this phenotype (105):
- SNX41 (Snx41p): null, classical genetics, mutant accumulates Snc1p in vacuoles PMID:12554655
- VPS34 (phosphatidylinositol 3-kinase VPS34): null, classical genetics, starvation, 4 hours after starvation, increased number of smaller puncta PMID:25512390
- MNN11 (alpha-1,6-mannosyltransferase): null, systematic mutation set, Kar2p is secreted rather than retained in the ER PMID:19433630
- YAF9 (YEATS domain-containing protein YAF9): null, systematic mutation set, Kar2p is secreted rather than retained in the ER PMID:19433630
- SCJ1 (Scj1p): null, systematic mutation set, Kar2p is secreted rather than retained in the ER PMID:19433630
- VPS71 (Vps71p): null, systematic mutation set, Kar2p is secreted rather than retained in the ER PMID:19433630
- IQG1 (Iqg1p): repressible, systematic mutation set, Kar2p is secreted rather than retained in the ER PMID:19433630
- VAN1 (Van1p): null, systematic mutation set, Kar2p is secreted rather than retained in the ER PMID:19433630
- YHR078W (uncharacterized protein): null, systematic mutation set, Kar2p is secreted rather than retained in the ER PMID:19433630
- BST1 (Bst1p): null, classical genetics, defects in ER protein retention and cargo sorting PMID:8862519; null, systematic mutation set, Kar2p is secreted rather than retained in the ER PMID:19433630
- YML012C-A: null, systematic mutation set, Kar2p is secreted rather than retained in the ER PMID:19433630
- SIR4 (chromatin-silencing protein SIR4): null, systematic mutation set, Kar2p is secreted rather than retained in the ER PMID:19433630
- GPI19 (phosphatidylinositol N-acetylglucosaminyltransferase GPI19): repressible, systematic mutation set, Kar2p is secreted rather than retained in the ER PMID:19433630
- ERV25 (Erv25p): null, systematic mutation set, Kar2p is secreted rather than retained in the ER PMID:19433630
- SEC39 (Sec39p): repressible, systematic mutation set, Kar2p is secreted rather than retained in the ER PMID:19433630
- SWC3 (Swc3p): null, systematic mutation set, Kar2p is secreted rather than retained in the ER PMID:19433630
- OST3 (dolichyl-diphosphooligosaccharide--protein glycotransferase OST3): null, systematic mutation set, Kar2p is secreted rather than retained in the ER PMID:19433630
- SEC27 (coatomer subunit beta'): null, classical genetics, permissive temperature (25°C), defect in Golgi-to ER retrograde traffic; Wbp1, a di-lysine COPI retrieval motif containing ER membr PMID:33753324
- YLR111W (uncharacterized protein): null, systematic mutation set, Kar2p is secreted rather than retained in the ER PMID:19433630
- GDS1 (Gds1p): null, systematic mutation set, Kar2p is secreted rather than retained in the ER PMID:19433630
- YBL083C: null, systematic mutation set, Kar2p is secreted rather than retained in the ER PMID:19433630
- RCY1 (Rcy1p): reduction of function, classical genetics, defective recycling of Ste3-GFP-DUb, Mup1and FM-64 to plasma membrane PMID:36125415
- UBX2 (Ubx2p): null, systematic mutation set, Kar2p is secreted rather than retained in the ER PMID:19433630
- MTC1 (DUF5427 domain-containing protein MTC1): null, systematic mutation set, Kar2p is secreted rather than retained in the ER PMID:19433630
- GET4 (protein GET4): null, systematic mutation set, Kar2p is secreted rather than retained in the ER PMID:19433630
- ARV1 (sterol homeostasis protein ARV1): null, systematic mutation set, Kar2p is secreted rather than retained in the ER PMID:19433630
- IOC3 (Ioc3p): null, systematic mutation set, Kar2p is secreted rather than retained in the ER PMID:19433630
- EMP65 (Emp65p): null, systematic mutation set, Kar2p is secreted rather than retained in the ER PMID:19433630
- VPS72 (Vps72p): null, systematic mutation set, Kar2p is secreted rather than retained in the ER PMID:19433630
- GUP1 (O-acyltransferase): null, classical genetics PMID:16597698; null, systematic mutation set, Kar2p is secreted rather than retained in the ER PMID:19433630
- ERP2 (Erp2p): null, systematic mutation set, Kar2p is secreted rather than retained in the ER PMID:19433630
- GPI1 (phosphatidylinositol N-acetylglucosaminyltransferase): repressible, systematic mutation set, Kar2p is secreted rather than retained in the ER PMID:19433630
- ILM1 (Ilm1p): null, systematic mutation set, Kar2p is secreted rather than retained in the ER PMID:19433630
- SLY1 (syntaxin-binding protein): conditional, classical genetics, permissive temperature (25°C), defect in Golgi-to ER retrograde traffic; Kar2p is missorted and secreted PMID:15958490
- PPS1 (tyrosine/serine/threonine protein phosphatase PPS1): null, systematic mutation set, Kar2p is secreted rather than retained in the ER PMID:19433630
- ICS3 (Ics3p): null, systematic mutation set, Kar2p is secreted rather than retained in the ER PMID:19433630
- SFB3 (Sfb3p): null, classical genetics PMID:10330397
- BRE5 (Bre5p): null, classical genetics, defective retrograde transport from Golgi to the ER PMID:14593109
- YLR374C: null, systematic mutation set, Kar2p is secreted rather than retained in the ER PMID:19433630
- STE24 (zinc metalloprotease): null, systematic mutation set, Kar2p is secreted rather than retained in the ER PMID:19433630
- CDC48 (AAA family ATPase CDC48): reduction of function, classical genetics, defective recycling of Ste3-GFP-DUb, Mup1and FM-64 to plasma membrane PMID:36125415
- MOT1 (DNA-binding ATPase): repressible, systematic mutation set, Kar2p is secreted rather than retained in the ER PMID:19433630
- MNN10 (alpha-1,6-mannosyltransferase): null, systematic mutation set, Kar2p is secreted rather than retained in the ER PMID:19433630
- TED1 (Ted1p): null, systematic mutation set, Kar2p is secreted rather than retained in the ER PMID:19433630
- LHS1 (Hsp70 family chaperone LHS1): null, systematic mutation set, Kar2p is secreted rather than retained in the ER PMID:19433630
- SEC22 (SNAP receptor SEC22): null, systematic mutation set, Kar2p is secreted rather than retained in the ER PMID:19433630
- VTI1 (v-SNARE protein VTI1): conditional, classical genetics, elevated temperature (38°C), disrupted intra-Golgi transport PMID:9398683
- VPS74 (Vps74p): null, systematic mutation set, Kar2p is secreted rather than retained in the ER PMID:19433630
- GRH1 (Grh1p): null, systematic mutation set, Kar2p is secreted rather than retained in the ER PMID:19433630
- ERD2 (Erd2p): repressible, classical genetics, glucose medium (repressing conditions), inhibited passage through Golgi PMID:2194670; repressible, systematic mutation set, Kar2p is secreted rather than retained in the ER PMID:19433630
- BUG1 (Bug1p): null, systematic mutation set, Kar2p is secreted rather than retained in the ER PMID:19433630
- SWR1 (chromatin-remodeling protein SWR1): null, systematic mutation set, Kar2p is secreted rather than retained in the ER PMID:19433630
- SRP72 (signal recognition particle subunit SRP72): repressible, systematic mutation set, Kar2p is secreted rather than retained in the ER PMID:19433630
- PIN4 (Pin4p): null, systematic mutation set, Kar2p is secreted rather than retained in the ER PMID:19433630
- CWC21 (U2-type spliceosomal complex subunit CWC21): null, systematic mutation set, Kar2p is secreted rather than retained in the ER PMID:19433630
- MGA2 (Mga2p): null, systematic mutation set, Kar2p is secreted rather than retained in the ER PMID:19433630
- NEM1 (Nem1-Spo7 phosphatase catalytic subunit NEM1): null, systematic mutation set, Kar2p is secreted rather than retained in the ER PMID:19433630
- RCE1 (CAAX prenyl protease): null, systematic mutation set, Kar2p is secreted rather than retained in the ER PMID:19433630
- SVP26 (Svp26p): null, systematic mutation set, Kar2p is secreted rather than retained in the ER PMID:19433630; null, classical genetics, Mnt2p mislocalized to the ER rather than localizing to the early Golgi as observed in wt cells PMID:30700649; null, classical genetics, Mnt3p mislocalized to the ER rather than localizing to the early Golgi as observed in wt cells PMID:30700649
- CSG2 (mannosylinositol phosphorylceramide synthase regulatory subunit): null, classical genetics PMID:17220303
- GET3 (guanine nucleotide exchange factor GET3): null, systematic mutation set, Kar2p is secreted rather than retained in the ER PMID:19433630
- SEC17 (alpha-soluble NSF attachment protein SEC17): repressible, systematic mutation set, Kar2p is secreted rather than retained in the ER PMID:19433630
- MIH1 (putative tyrosine protein phosphatase MIH1): null, systematic mutation set, Kar2p is secreted rather than retained in the ER PMID:19433630
- YMR031W-A: null, systematic mutation set, Kar2p is secreted rather than retained in the ER PMID:19433630
- SEC7 (Arf family guanine nucleotide exchange factor SEC7): conditional, classical genetics, elevated temperature (37°C) | starvation, 30 minutes after starvation, increased number of smaller puncta PMID:25512390
- TCB2 (tricalbin): null, systematic mutation set, Kar2p is secreted rather than retained in the ER PMID:19433630
- ARP6 (Arp6p): null, systematic mutation set, Kar2p is secreted rather than retained in the ER PMID:19433630
- IST1 (Ist1p): null, classical genetics, defective recycling of Ste3-GFP-DUb, Mup1and FM-64 to plasma membrane PMID:36125415
- SND2 (Snd2p): null, systematic mutation set, Kar2p is secreted rather than retained in the ER PMID:19433630
- CLB2 (B-type cyclin CLB2): unspecified, classical genetics, does not localize to the bud neck in mitosis PMID:15772160
- SHE10 (She10p): null, systematic mutation set, Kar2p is secreted rather than retained in the ER PMID:19433630
- RFT1 (glycolipid translocation protein): repressible, systematic mutation set, Kar2p is secreted rather than retained in the ER PMID:19433630
- HTZ1 (histone H2AZ): null, systematic mutation set, Kar2p is secreted rather than retained in the ER PMID:19433630
- EOS1 (Eos1p): null, systematic mutation set, Kar2p is secreted rather than retained in the ER PMID:19433630
- FAT1 (long-chain fatty acid transporter FAT1): null, systematic mutation set, Kar2p is secreted rather than retained in the ER PMID:19433630
- GPI17 (GPI-anchor transamidase GPI17): repressible, systematic mutation set, Kar2p is secreted rather than retained in the ER PMID:19433630
- GET1 (GET complex subunit GET1): null, systematic mutation set, Kar2p is secreted rather than retained in the ER PMID:19433630
- PER1 (Per1p): null, systematic mutation set, Kar2p is secreted rather than retained in the ER PMID:19433630
- VPS35 (retromer subunit VPS35): null, classical genetics, increased localization of Atg27p to the Golgi relative to wt cells PMID:33237833
- ABD1 (mRNA (guanine-N7)-methyltransferase): repressible, systematic mutation set, Kar2p is secreted rather than retained in the ER PMID:19433630
- NPL4 (nuclear protein localization protein 4): null, classical genetics, defective recycling of Ste3-GFP-DUb, Mup1and FM-64 to plasma membrane PMID:36125415
- EMP24 (Emp24p): null, systematic mutation set, Kar2p is secreted rather than retained in the ER PMID:19433630
- BSD2 (Bsd2p): reduction of function, classical genetics PMID:17429078
- PMT1 (dolichyl-phosphate-mannose-protein mannosyltransferase PMT1): null, systematic mutation set, Kar2p is secreted rather than retained in the ER PMID:19433630
- SLP1 (Slp1p): null, systematic mutation set, Kar2p is secreted rather than retained in the ER PMID:19433630
- HOC1 (alpha-1,6-mannosyltransferase): null, systematic mutation set, Kar2p is secreted rather than retained in the ER PMID:19433630
- OST2 (dolichyl-diphosphooligosaccharide-protein glycotransferase): repressible, systematic mutation set, Kar2p is secreted rather than retained in the ER PMID:19433630
- MRPL16 (mitochondrial 54S ribosomal protein uL16m MRPL16): null, systematic mutation set, Kar2p is secreted rather than retained in the ER PMID:19433630
- PIK1 (1-phosphatidylinositol 4-kinase): conditional, classical genetics, elevated temperature (37°C) | starvation, 30 minutes after starvation, increased number of smaller puncta PMID:25512390
- ALG11 (alpha-1,2-mannosyltransferase ALG11): repressible, systematic mutation set, Kar2p is secreted rather than retained in the ER PMID:19433630
- CSF1 (Csf1p): null, systematic mutation set, Kar2p is secreted rather than retained in the ER PMID:19433630
- ERD1 (Erd1p): null, systematic mutation set, Kar2p is secreted rather than retained in the ER PMID:19433630
- SND3 (Snd3p): null, systematic mutation set, Kar2p is secreted rather than retained in the ER PMID:19433630
- SUM1 (Sum1p): null, systematic mutation set, Kar2p is secreted rather than retained in the ER PMID:19433630
- PRO1 (glutamate 5-kinase): null, systematic mutation set, Kar2p is secreted rather than retained in the ER PMID:19433630
- SDC1 (Sdc1p): null, systematic mutation set, Kar2p is secreted rather than retained in the ER PMID:19433630
- TRS85 (Trs85p): null, systematic mutation set, Kar2p is secreted rather than retained in the ER PMID:19433630
- CEX1 (COPI-interacting protein CEX1): null, classical genetics, defect in Golgi-to ER retrograde traffic; Wbp1, a di-lysine COPI retrieval motif containing ER membr PMID:33753324
- MDY2 (Mdy2p): null, systematic mutation set, Kar2p is secreted rather than retained in the ER PMID:19433630
- LAS21 (mannose-ethanolamine phosphotransferase LAS21): null, systematic mutation set, Kar2p is secreted rather than retained in the ER PMID:19433630
- CCW12 (Ccw12p): null, systematic mutation set, Kar2p is secreted rather than retained in the ER PMID:19433630
- ALG3 (dolichyl-P-Man:Man(5)GlcNAc(2)-PP-dolichol alpha-1,3-mannosyltransferase): null, systematic mutation set, Kar2p is secreted rather than retained in the ER PMID:19433630
- GET2 (GET complex subunit GET2): null, systematic mutation set, Kar2p is secreted rather than retained in the ER PMID:19433630
- ERP1 (Erp1p): null, systematic mutation set, Kar2p is secreted rather than retained in the ER PMID:19433630
- PGI1 (glucose-6-phosphate isomerase): repressible, systematic mutation set, Kar2p is secreted rather than retained in the ER PMID:19433630
